Organism: Caenorhabditis elegans
Source: WormEnrichr library Phenotypes WormBase 2018
Set type: genes associated with a phenotype

Genes (155):
bec-1, clec-174, decr-1.1, clec-178, tol-1, 21ur-8828, endu-2, npr-1, xbp-1, tbc-1, vit-3, skn-1, mpk-1, irg-4, T07C4.3, T19D12.4, pdi-2, col-93, pgp-5, dod-22, dct-17, T25F10.9, C34F6.11, skr-3, acy-1,
vit-2, hsp-16.11, F41C3.8, 21ur-14885, col-92, ire-1, sek-1, hif-1, glf-1, acdh-1, lys-7, dbl-1, spp-1, lys-5, unc-78, nhr-23, 21ur-15611, nhr-25, inpp-1, ZK131.11, skpo-1, vab-9, pqm-1, abu-11, col-54,
abu-6, mek-2, F20G2.5, lys-2, mom-4, his-10, abu-1, sca-1, prx-11, fmo-2, his-14, egl-9, tub-2, eef-2, pmk-1, hsp-90, duox-2, nhr-112, nipi-3, trf-1, sur-2, T25F10.7, hsp-16.21, ilys-3, abu-8,
pqn-2, nsy-1, ikb-1, acs-3, thn-1, abu-15, arr-1, pqn-54, his-26, daf-8, his-43, rde-1, 21ur-15583, dct-5, mek-1, elt-3, his-12, B0024.4, vit-6, ced-1, fshr-1, his-16, mkk-4, daf-14, abf-2,
vit-5, abu-7, col-178, C07A12.19, zip-2, smk-1, thn-2, T25B9.9, Y58A7A.9, C49C3.9, tir-1, C23G10.1, tnt-3, col-94, asp-3, pgp-3, C50H2.9, elo-2, unc-43, gale-1, swt-7, ZK1290.18, col-179, tph-1, maoc-1,
dcr-1, kgb-1, atfs-1, elt-2, dapk-1, hsp-16.20, gpla-1, nhr-234, C47E8.11, jkk-1, Y65B4BR.1, gst-1, hsp-16.1, vhp-1, abu-13, C55A6.7, abu-12, pax-1, hsf-1, vsra-1, daf-16, mlk-1, daf-7, atf-7, lin-25,
ksr-1, bli-3, vit-4, lys-6, lin-45

Set: pathogen susceptibility increased WBPhenotype:0001013
